# ZNF714 (zinc finger protein 714)

Organism: Homo sapiens
Source: ChEA3 tissue library, endocrine glands
Content: genes co-expressed with the factor in samples of this tissue

Co-expressed genes (300):
ZNF431, L2HGDH, CNR2, TMEM78, ZNF611, ZNF619, TMEM212, POLR2J3, RAD51D, PLEKHH2, CDHR4, ZNF544, PALS2, HYCC2, SLC25A16, KCNV1, ZNF100, SENP5, ZNF382, ASB3, AFG2A, RP5-1000K24.2, ZC3HAV1, ZNF766, TMEM105,
GCNT2, ZGRF1, KRT42P, KIF18A, TMC2, TTC7B, TMC7, ZNF568, CCDC66, C5AR2, BRWD1, CCL16, APOBEC3D, NPFFR1, AGO3, INO80C, EML6, HNRNPA1P54, AC005154.7, LRRTM2, ST18, LHFPL5, CARD8, FBXL18, SCAI,
ABHD1, AP4S1, ZNF121, RSKR, ZNF430, ETF1P2, ZDHHC15, CMSS1, PGBD4, AC002429.5, ZNF791, BAIAP2L1, RPGRIP1L, PRORSD1P, CXCR2, TBR1, CDH12, RUFY2, SLFN12L, ATP10B, MAB21L3, UPB1, SENP2, KCNK6, OLA1P3,
FCHO1, INHBE, TTLL5, PGA3, GPR157, RO60, ZKSCAN5, ZNF527, ZNF850, ARL11, ZNF225, REV3L, RAD54L2, FOXI3, HERC4, SEH1L, RCSD1, ZFPM2, LRRC37A5P, RP11-473P24.2, CNKSR3, ZNF615, C1orf174, DPH6, LIN52,
CCDC170, SFI1, ZNF264, RP11-644F5.10, REXO1L1P, C16orf54, DRAXIN, KCNA7, NPAT, MS4A2, CLCN2, ZNF124, TNFRSF9, NANOG, MYLK3, RNFT2, CTD-2192J16.17, TTC28, GARRE1, MED17, GHR, REL, MAGEA10, KLHL33, TFAP4,
RPS6P20, ZNF200, SLC3A1, PAAF1, APBA3, TPH2, CEP43, MGA, TYW5, RPAIN, CTSV, ZNF670-ZNF695, NUP155, MX2, SCML2, PDE6A, MTRFR, TDRD12, KB-1980E6.2, NCBP3, ZNF70, SP100, FRK, RP11-339B9.1, ZNF546,
PRSS27, USP6NL, XRCC2, FGD5P1, C2CD3, NR6A1, RRN3P3, MYORG, KLRD1, ZBP1, RP11-294O2.1, HAUS3, RP5-1063M23.3, ST13P14, ATXN3, GNL3L, DYNC2H1, PDLIM5, FOXP1, MCPH1, TSPAN10, DENND4A, PDILT, NXNL2, AP006285.1,
AP006285.2, MAS1, ZNF551, FSD1L, INPP5B, AL354822.1, AKAP9, MRPS17P1, AC009967.3, RP11-252A24.2, ZNF557, TOX4, FAM227A, DNASE1, PTCD1, ZNF788P, NDUFA8P1, GRM3, GTPBP10, TTI2, LINC02210, PARD6B, RC3H1, STYX, KPNA5,
ZFP82, NFKBID, PCDHA4, RP11-7D5.2, ZNF26, SLC7A14, SLC35A3, RPP30, AP005901.1, TFDP2, UNC13C, GNRHR2, METTL22, RIOK3, PPP3CA, FRRS1, CA6, RP3-403A15.5, UBE2D4, PIH1D2, KCNB1, PEX13, MARVELD2, ATAD5, LANCL3,
NEK10, ADAMTS4, RHOXF2B, ANKRD44, CEP44, RSRC1, AC004953.1, SLC16A4, MROH7-TTC4, RP11-74M13.4, MTCO1P25, POU5F2, ATAD2B, GJD2, USP37, MOK, MIPOL1, STARD9, TBC1D30, USP8, COA7, CTB-134H23.3, OST4, PIAS2, RP4-701O16.5,
DELEC1, KAT6A, HMGB1P8, PEAK3, COLEC12, ERCC4, ZNF543, PGM2L1, CGA, POLR2J2, ZNF451, VTI1A, CCNB1IP1, RBM7, ZNF101, ZNF652P1, FCF1, CCDC144BP, STRN3, ZNF208, GATD1, RPS3AP46, TIMM50, SLC30A7, RP11-286N22.8,
THOC5, TTPAL, IL5RA, PIWIL2, KBTBD2, GSTM3P2, ZNF345, PNPLA5, FAM241A, CCDC38, RPL3P6, DPY19L1P1, HNRNPA1P3, SEZ6, PODNL1, SUPV3L1, ZNF442, ST20, ZSCAN22, ZRANB3, TYRO3, RP11-44D5.1, ZNF620, ZNF99, ZBTB8A
